Organism: Homo sapiens
Source: Alliance of Genome Resources disease annotations
Evidence codes: IAGP association of genotype and phenotype

Associated genes (1):
- FARS2 (phenylalanyl-tRNA synthetase 2, mitochondrial): implicated, IAGP

Disease: combined oxidative phosphorylation deficiency 14
A combined oxidative phosphorylation deficiency characterized by neonatal onset of global developmental delay, refractory seizures, and lactic acidosis that has material basis in homozygous or compound heterozygous mutation in the FARS2 gene on chromosome 6p25.1.
Identifier: DOID:0111477
Synonyms: COMBINED OXIDATIVE PHOSPHORYLATION DEFECT TYPE 14; COXPD14
Parent terms: is a autosomal recessive disease; is a combined oxidative phosphorylation deficiency
